# KMRC20

Organism: Homo sapiens
Source: Harmonizome dataset CCLE Cell Line Gene Mutation Profiles
Set type: cell line
Association: gene-cell line associations by mutation of gene in cell line
Measurement: gene mutation by hybrid capture sequencing

cell line derived from kidney (Cancer Cell Line Encyclopedia)

Genes (86):
- MAP3K14 (mitogen-activated protein kinase kinase kinase 14)
- PLK2 (polo like kinase 2)
- ACACB (acetyl-CoA carboxylase beta)
- TEC (tec protein tyrosine kinase)
- VEGFC (vascular endothelial growth factor C)
- AKAP12 (A-kinase anchoring protein 12)
- KLF6 (KLF transcription factor 6)
- EGF (epidermal growth factor)
- CNTN6 (contactin 6)
- MAML3 (mastermind like transcriptional coactivator 3)
- SSU72 (SSU72 homolog, RNA polymerase II CTD phosphatase)
- SMURF2 (SMAD specific E3 ubiquitin protein ligase 2)
- RPTOR (regulatory associated protein of MTOR complex 1)
- TGFB1 (transforming growth factor beta 1)
- FGFR3 (fibroblast growth factor receptor 3)
- PAX3 (paired box 3)
- CEP43 (centrosomal protein 43)
- ASPH (aspartate beta-hydroxylase)
- SERPINA12 (serpin family A member 12)
- HEPH (hephaestin)
- TRPM7 (transient receptor potential cation channel subfamily M member 7)
- KLK7 (kallikrein related peptidase 7)
- MAP2K6 (mitogen-activated protein kinase kinase 6)
- NR1H2 (nuclear receptor subfamily 1 group H member 2)
- TPR (translocated promoter region, nuclear basket protein)
- CSNK1A1L (casein kinase 1 alpha 1 like)
- PTK6 (protein tyrosine kinase 6)
- POLG (DNA polymerase gamma, catalytic subunit)
- HIF1A (hypoxia inducible factor 1 subunit alpha)
- PHIP (PHIP subunit of CUL4-Ring ligase complex)
- DDR2 (discoidin domain receptor tyrosine kinase 2)
- PIK3C2G (phosphatidylinositol-4-phosphate 3-kinase catalytic subunit type 2 gamma)
- MECOM (MDS1 and EVI1 complex locus)
- DMPK (DM1 protein kinase)
- TP53 (tumor protein p53)
- MAP4K3 (mitogen-activated protein kinase kinase kinase kinase 3)
- PTPN22 (protein tyrosine phosphatase non-receptor type 22)
- DDR1 (discoidin domain receptor tyrosine kinase 1)
- TCERG1L (transcription elongation regulator 1 like)
- NEK3 (NIMA related kinase 3)
- CACNB2 (calcium voltage-gated channel auxiliary subunit beta 2)
- RASGRF1 (Ras protein specific guanine nucleotide releasing factor 1)
- RAPGEF2 (Rap guanine nucleotide exchange factor 2)
- NCAM1 (neural cell adhesion molecule 1)
- CREB3L2 (cAMP responsive element binding protein 3 like 2)
- TACC3 (transforming acidic coiled-coil containing protein 3)
- ITPR2 (inositol 1,4,5-trisphosphate receptor type 2)
- GRIA3 (glutamate ionotropic receptor AMPA type subunit 3)
- CDC7 (cell division cycle 7)
- ILK (integrin linked kinase)
- TGFB2 (transforming growth factor beta 2)
- RPS6KA5 (ribosomal protein S6 kinase A5)
- TLK1 (tousled like kinase 1)
- ASPSCR1 (ASPSCR1 tether for SLC2A4, UBX domain containing)
- WNT1 (Wnt family member 1)
- RICTOR (RPTOR independent companion of MTOR complex 2)
- MYLK (myosin light chain kinase)
- STK31 (serine/threonine kinase 31)
- AURKC (aurora kinase C)
- ADAM28 (ADAM metallopeptidase domain 28)
- MAPKAPK3 (MAPK activated protein kinase 3)
- LATS2 (large tumor suppressor kinase 2)
- FBN1 (fibrillin 1)
- FBN2 (fibrillin 2)
- STK25 (serine/threonine kinase 25)
- TTN (titin)
- CSNK1G1 (casein kinase 1 gamma 1)
- MAST1 (microtubule associated serine/threonine kinase 1)
- FN1 (fibronectin 1)
- NPR1 (natriuretic peptide receptor 1)
- MAML2 (mastermind like transcriptional coactivator 2)
- ROBO2 (roundabout guidance receptor 2)
- TP63 (tumor protein p63)
- RHEB (Ras homolog, mTORC1 binding)
- STK38 (serine/threonine kinase 38)
- ALPK2 (alpha kinase 2)
- CLTCL1 (clathrin heavy chain like 1)
- BCR (BCR activator of RhoGEF and GTPase)
- PRKDC (protein kinase, DNA-activated, catalytic subunit)
- MTOR (mechanistic target of rapamycin kinase)
- BAP1 (BRCA1 associated deubiquitinase 1)
- EIF2B5 (eukaryotic translation initiation factor 2B subunit epsilon)
- EEF2K (eukaryotic elongation factor 2 kinase)
- KAT6B (lysine acetyltransferase 6B)
- EPHA6 (EPH receptor A6)
- NCOA1 (nuclear receptor coactivator 1)
